Organism: Homo sapiens
Source: UniBind robust binding sites (part 4 of 4)
Method: ChIP-seq peaks with a well-placed motif match, within 1000 bases of a transcription start site; from most of the collection's experiments

Genes with a site, most supported first, continued:
RAB8A, MED26, ANO8, GTPBP3, PGLS, PGLS-DT, MAP1S, JAK3, ARRDC2, RAB3A, AC005759.1, JUND, MIR3188, MIR3189, KLHL26, CRTC1, NR2C2AP, ZNF43, ZNF724, ENSG00000269107, ENSG00000283201, AC092329.4, ZNF675, AC092279.1, ZNF507,
ANKRD27, RGS9BP, NUDT19, ENSG00000267475, CEP89, FAAP24, AC008738.1, ENSG00000289378, KCTD15, UBA2, LOC124904695, AC020910.2, ENSG00000269303, USF2, LIN37, PRODH2, NFKBID, AC092295.1, ZNF260, ZNF420, AC010632.1, ZNF875, ZNF540, ZNF573, ENSG00000267422,
SPINT2, C19orf33, CATSPERG, EID2B, AC011500.3, FBL, AKT2, PLD3, PRX, SHKBP1, DMAC2, LINC01480, AC243967.3, CD79A, ERF, ENSG00000268643, CEACAM1, ZNF222, ENSG00000267022, ENSG00000267144, ZNF223, ZNF284, ENSG00000236807, LOC124900431, NECTIN2,
APOE, APOC1, RNU6-611P, GEMIN7, CCDC61, IGFL4, PPP5C, PNMA8A, PRKD2, LOC124904731, AC010519.1, NOP53, LIG1, ZSWIM9, EMP3, KDELR1, CYTH2, LOC105372430, CA11, HSD17B14, DHDH, AC026803.2, GYS1, RUVBL2, CD37,
AC011450.1, TEAD2, PIH1D1, ALDH16A1, FLT3LG, ENSG00000273189, RPL13A, RPS11, AP2A1, MED25, ENSG00000287001, NAPSA, NR1H2, CTU1, ETFB, SIGLEC10, ENSG00000269181, SPACA6, ZNF432, AC011468.5, ZNF766, ZNF888, ENSG00000269646, ENSG00000291131, ZNF813,
NDUFA3, OSCAR, CNOT3, LENG1, TMC4, GP6, SYT5, HSPBP1, RPL28, C19orf85, ZNF784, U2AF2, EPN1, AC008735.2, ZNF787, ZSCAN5A, ZSCAN5A-AS1, ZNF583, ZNF667-AS1, ZNF667, ZNF419, ENSG00000268107, ZNF530, ZNF552, ENSG00000268750,
ZNF587B, ZNF135, ZNF837, ZNF324B, ZNF324, MZF1, ENSG00000269032, SH3YL1, ADI1, LOC124907725, RSAD2, CMPK2, U91324.1, ENSG00000236790, LOC101929691, PDIA6, ENSG00000270488, MIR3681HG, ENSG00000290030, NBAS, MYCN, GACAT3, VSNL1, LINC01376, MIR4757,
TTC32, ENSG00000271991, LAPTM4A, ENSG00000223734, SDC1, RHOB, ENSG00000290108, ENSG00000280390, APOB, ENSG00000235497, WDCP, NCOA1, EFR3B, ENSG00000289567, ENSG00000224220, CAD, ZNF513, SUPT7L, SLC4A1AP, PPP1CB, LOC100505774, CLIP4, YPEL5, MIR558, ENSG00000187999,
QPCT, CYP1B1, CYP1B1-AS1, ATL2, ZFP36L2, LINC01126, DYNC2LI1, SLC3A1, PREPL, CAMKMT, SIX2, PRKCE, SOCS5, ENSG00000222005, EPCAM, ENSG00000234690, FBXO11, LOC105374593, PPP1R21, ENSG00000272663, LOC105369165, CHAC2, AC008280.3, RTN4, PRORSD1P,
FANCL, AC007250.1, REL, REL-DT, AC010733.2, PUS10, PEX13, AHSA2P, FAM161A, ENSG00000289247, CCT4, B3GNT2, AFTPH, ENSG00000260101, ENSG00000226819, ENSG00000232046, ANTXR1, AAK1, ANXA4, TIMCC, AC022201.2, FIGLA, SPR, RAB11FIP5, AC010913.1,
LOC105374802, TPRKB, WBP1, DQX1, AUP1, HTRA2, AC110614.1, TMSB10, AC022210.2, PARTICL, USP39, MRPL35, CHMP3, RNU2-63P, LOC105374852, FABP1, ENSG00000288734, RPIA, AC012307.1, STARD7, ENSG00000204685, TMEM127, AC021188.1, MITD1, MRPL30,
REV1, RPL31, AC016738.1, CNOT11, LOC105373514, ENSG00000281162, ENSG00000289167, IL18R1, IL18RAP, ST6GAL2, SEPTIN10, SOWAHC, MTLN, ZC3H6, POLR1B, SLC20A1, ENSG00000237753, IL1RN, LINC01191, ENSG00000231926, INSIG2, ENSG00000226856, TMEM37, PTPN4, LINC01101,
TSN, AC023347.1, ENSG00000290113, AC010976.1, IWS1, SFT2D3, ENSG00000289374, LINC02572, ENSG00000286957, PLEKHB2, MGAT5, CCNT2, ENSG00000224043, R3HDM1, ZRANB3, ACVR2A, LYPD6, MMADHC, MMADHC-DT, NR4A2, GPD2, ERMN, UPP2-IT1, BAZ2B, BAZ2B-AS1,
MARCHF7, AC009961.1, PSMD14, GCA, ENSG00000237844, COBLL1, AC019197.1, NOSTRIN, BBS5, ENSG00000251569, FASTKD1, ERICH2, ENSG00000234350, CYBRD1, DLX2, DLX2-DT, RPL5P7, GPR155, ENSG00000226853, ATP5MC3, IFT70B, IFT70A, AC010680.2, RNU6ATAC19P, INPP1,
NEMP2, NEMP2-DT, GLS, NABP1, ENSG00000288900, STK17B, HECW2, GTF3C3, PGAP1, ANKRD44, SATB2, TYW5, MAIP1, BZW1, BZW1-AS1, ICA1L, ABI2, AC080075.1, NRP2, FASTKD2, MDH1B, MIR3130-2, MIR3130-1, IDH1-AS1, CPS1,
LANCL1, FN1, ENSG00000230695, XRCC5, RPL37A, RPL37A-DT, IGFBP2, CATIP, LOC124906119, CNPPD1, RETREG2, ANKZF1, ATG9A, TUBA4A, TUBA4B, MIR153-1, DNPEP, DNPEP-AS1, CHPF, TMEM198, SGPP2, CUL3, AGFG1, MIR5703, SP140,
SP110, ENSG00000289157, CAB39, ENSG00000235013, AC017104.3, EFHD1, DGKD, AC013726.1, MSL3P1, ENSG00000279809, MIR6811, COPS9, GPR35, AC005104.1, STK25, ENSG00000289555, ATG4B, THAP4, NEU4, C20orf96, SOX12, RBCK1, FAM110A, LOC100289473, PDYN-AS1,
STK35, IDH3B, ENSG00000228293, PCED1A, VPS16, MRPS26, UBOX5, FASTKD5, LOC124904983, ATRN, CDC25B, LINC01730, RNF24, AL121890.5, LINC00654, TMX4, ENSG00000229766, SNAP25-AS1, SLX4IP, BTBD3, SPTLC3, AL050320.1, TASP1, KIF16B, SNX5,
MGME1, ENSG00000218902, KAT14, LINC00652, LCDR, NKX2-2, FOXA2, CST9, ACSS1, PYGB, ABHD12, NANP, ZNF337-AS1, AL121583.1, ASXL1, AL133343.1, BPIFB2, E2F1, CHMP4B, ZNF341-AS1, XPOTP1, NCOA6, ACSS2, TRPC4AP, GDF5,
CEP250, MIR1289-1, CPNE1, RBM12, ROMO1, NFS1, RAB5IF, DSN1, RBL1, AL136172.1, SRC, BLCAP, LOC100287792, TGM2, SACK1D, DHX35, ENSG00000261431, AL023803.3, RNU6-743P, IFT52, Z98752.4, MYBL2, TTPAL, YWHAB, AL008725.1,
STK4, STK4-DT, AL021578.1, DNTTIP1, WFDC3, TNNC2, ACOT8, ZSWIM3, ZSWIM1, PLTP, SLC12A5, SLC12A5-AS1, SLC13A3, TP53RK, ENSG00000271784, ENSG00000289895, RPL35AP, RNU6-563P, ENSG00000215448, ENSG00000237423, CSE1L, CSE1L-DT, PEDS1, PEDS1-UBE2V1, AL161937.1,
LINC01275, CEBPB, CEBPB-AS1, LINC01270, ADNP-AS1, NFATC2, SALL4, ZFP64, AL109610.1, BCAS1, MIMS2, CASS4, TFAP2C, PCK1, PMEPA1, NKILA, RAB22A, ENSG00000291067, AL121917.2, CTSZ, ATP5F1E, ENSG00000289837, SYCP2, FAM217B, ENSG00000176659,
AL132822.1, LOC105372703, ENSG00000289236, RPS21, RPS21-DT, CABLES2, TCFL5, DIDO1, GID8, YTHDF1, EEF1A2, PPDPF, PTK6, STMN3, TNFRSF6B, MIR6813, ENSG00000288555, C21orf91, MIR155HG, APP, USP16, AF129075.2, CCT8, SOD1, ENSG00000234509,
MIS18A, GART, SON, ENSG00000237945, SETD4, ENSG00000236677, DOP1B, CBR3-AS1, CHAF1B, ETS2, ENSG00000205622, HMGN1, LCA5L, DSCAM-AS1, AP001619.1, PRDM15, ZNF295-AS1, ENSG00000289322, TFF1, RSPH1, RSPH1-DT, NDUFV3, PKNOX1, LINC01679, PDXK,
AATBC, ENSG00000288593, PTTG1IP, ENSG00000289009, POFUT2, ENSG00000223768, SLC19A1, ENSG00000288885, PCBP3, PCNT, AC016026.2, MIR648, DGCR2, AC004471.1, UFD1, CDC45, GP1BB, TANGO2, SNAP29, PI4KA, CRKL, BCRP2, AP000553.9, ENSG00000224086, ENSG00000233720,
ZNF280B, ZNF280A, GNAZ, ZDHHC8BP, CHCHD10, UPB1, ADORA2A-AS1, SNRPD3, GUCD1, GGT1, AP000356.1, KIAA1671, ASPHD2, AL008638.3, XBP1, ZNRF3, KREMEN1, OSM, CASTOR1, LOC105372990, SEC14L4, SLC35E4, PATZ1, ENSG00000213888, EIF4ENIF1,
AL096701.4, PRR14L, DEPDC5, LARGE1, Z82244.1, AL049747.1, Z95114.4, FOXRED2, IFT27, MPST, TST, ENSG00000287236, C1QTNF6, LGALS1, GTPBP1, TAB1, GRAP2, ENSG00000272834, MRTFA-AS1, RBX1, L3MBTL2, SNU13, C22orf46P, SREBF2, CENPM,
NAGA, Z99716.2, ARFGAP3, BIK, MCAT, EFCAB6, EFCAB6-DT, PARVB, LINC00229, KIAA0930, UPK3A, SIRAL2, TRCR1, SELENOO, TRABD-AS1, DENND6B, PPP6R2, NCAPH2, LMF2, BHLHE40-AS1, SSUH2, OXTR, BRPF1, CAMK1, RPUSD3,
JAGN1, CRELD1, PRRT3, GHRL, LOC102723663, VGLL4, TSEN2, RAF1, ENSG00000290072, LINC02022, IQSEC1, ENSG00000223398, ENSG00000228242, ENSG00000290044, MRPS25, AC090953.2, ENSG00000228956, RPL15, NKIRAS1, CMTM6, CLASP2, MLH1, EPM2AIP1, PLCD1, DLEC1,
RPSA, EIF1B, ENTPD3-AS1, ULK4, SEC22C, NKTR, ABHD5, AC006055.1, ENSG00000186448, ENSG00000233509, KIAA1143, KIF15, SACM1L, ENSG00000230530, CCR1, MYL3, CCDC12, NBEAL2, MIR1226, NME6, ENSG00000289043, TREX1, SHISA5, ENSG00000228350, SLC25A20,
P4HTM, LOC124909376, ENSG00000290315, RHOA, TCTA, ENSG00000290318, NICN1, ENSG00000283189, GMPPB, TUSC2, RASSF1, RASSF1-AS1, NPRL2, CYB561D2, ENSG00000272104, TMEM115, HEMK1, RAD54L2, PARP3, RRP9, ABHD14A-ACY1, ABHD14A, ENSG00000272762, ACY1, RPL29,
POC1A, NISCH, RNU6-856P, ITIH3, DCP1A, ACTR8, SLMAP, KCTD6, AC116036.2, THOC7, KBTBD8, AC020655.1, AC114401.1, UBE2Q2P9, CCDC137P1, LINC00877, PDZRN3, ENSG00000278934, ZNF654, LOC128031834, ST3GAL6, ENSG00000239445, NIT2, CEP97, ENSG00000244652,
ENSG00000242308, QTRT2, CCDC191, AC092468.1, TMEM39A, POGLUT1, GSK3B, GSK3B-DT, GOLGB1, ENSG00000288868, CD86, CASR, ENSG00000275348, KPNA1, LOC107984000, ENSG00000288806, ALG1L1P, SLC41A3, KLF15, TPRA1, RAB7A, ACAD9, ACAD9-DT, TMCC1-DT, ALG1L2,
PIK3R4, AC097105.1, ACP3, UBA5, ACAD11, NPHP3, NPHP3-AS1, NPHP3-ACAD11, CDV3, TF, ENSG00000244062, ENSG00000214289, PPP2R3A, NCK1, NCK1-DT, RASA2, GK5, PLS1, ENSG00000239641, PLSCR1, HLTF, HLTF-AS1, AC093001.2, ENSG00000244541, TSC22D2,
SIAH2, ENSG00000289005, GPR87, AADACP1, MISO1, SSR3, LINC00880, GFM1, IL12A, C3orf80, IL12A-AS1, IFT80, SMC4, MTCO3P38, ZBBX, GPR160, PHC3, PRKCI, NLGN1, ENSG00000226779, LINC00501, LINC00578, PIK3CA, PIK3CA-DT, DNAJC19,
AC125613.1, AC012081.1, B3GNT5, KLHL24, ABCC5, AC131235.3, EIF2B5, PSMD2, EIF4G1, FAM131A, POLR2H, IGF2BP2, ETV5, DGKG, DNAJB11, TBCCD1, KNG1, ENSG00000197099, ENSG00000226652, P3H2, ENSG00000229155, ENSG00000225742, AC046143.2, LSG1, FAM43A,
AC069213.1, ENSG00000260261, PCYT1A, DYNLT2B, TM4SF19-AS1, ENSG00000272741, TM4SF19, ENSG00000273331, UBXN7, ENSG00000232065, NCBP2, NCBP2AS2, RPL35A, ZNF718, ZNF141, ENSG00000248564, ENSG00000251535, AC079140.6, PIGG, ZNF721, PCGF3-AS1, FGFRL1, CTBP1, CTBP1-DT, MAEA,
UVSSA, SLBP, ASPNAT, ZFYVE28, RNF4, FAM193A, SLC75A1, ENSG00000249673, HTT, HTT-AS, ENSG00000287786, MRFAP1, S100P, ENSG00000279859, HTRA3, SLC2A9, ENSG00000249334, CPEB2, CPEB2-DT, LINC02493, ENSG00000289201, ENSG00000251638, LOC124900179, ARAP2-AS1, ENSG00000261761,
RELL1, TLR1, SMIM14, SMIM14-DT, RHOH, RBM47, ENSG00000249745, TMEM33, ENSG00000249771, NIPAL1, FRYL, OCIAD1, SNORA26, DANCR, LOC107986281, MIR4449, AC104066.4, SRD5A3, ENSG00000288695, SRD5A3-AS1, RNU6-652P, CEP135, EXOC1-AS1, CRACD, ENSG00000283156,
ENSG00000290817, PAICS, PPAT, NOA1, YTHDC1, AC021146.12, SLC4A4, ADAMTS3, COX18, AREG, SEPTIN11, ENSG00000289586, CNOT6L, ENSG00000289379, FRAS1, AC112253.1, PRKG2-AS1, HSD17B11, ENSG00000249755, METAP1, DAPP1, H2AZ1, ENSG00000245322, SLC9B2, ENSG00000249264,
LEF1, SEC24B, SEC24B-AS1, CASP6, ELOVL6, ENSG00000251312, LOC105377366, FAM241A, ENSG00000250500, CAMK2D, MYOZ2, ARLN, AFG2A, NUDT6, SPRY1, ANKRD50, LARP1B, LINC02615, LOC101927259, LINC03140, AC078850.2, SLC7A11, ELF2, RAB33B, RAB33B-AS1,
MGST2, ELMOD2, TBC1D9, ENSG00000273472, GAB1, ENSG00000151611, MIR7849, TMEM184C, ENSG00000251298, LRBA-AS1, SH3D19, GATB, AC112242.2, TMEM131L, FGG, CTSO, NUDT19P5, LOC101928007, ETFDH, C4orf46, PPID, PALLD, CBR4, ENSG00000251445, HMGB2,
ENSG00000288728, FBXO8, CEP44, GLRA3, SPATA4, SPCS3, SPCS3-AS1, ENSG00000289149, LINC02363, ACSL1, ENSG00000286256, SNX25, CFAP97, UFSP2, CFAP96, CCDC110, ENSG00000249679, TLR3, ENSG00000248925, PDCD6, PDCD6-AHRR, CLPTM1L, ENSG00000286388, NDUFS6, MRPL36,
IRX2, ENSG00000186493, ENSG00000248537, ENSG00000286970, NACAP6, ZNF622, ENSG00000289112, RETREG1-AS1, LOC646012, C5orf22, GOLPH3, ENSG00000272086, MTMR12, SUB1, TARS1, ENSG00000249572, ADAMTS12, SKP2, LMBRD2, SLC1A3-AS1, NIPBL, NIPBL-DT, NUP155, ENSG00000248587, CCDC152,
ENSG00000251131, ANXA2R, ANXA2R-AS1, HMGCS1, ENSG00000188850, PAIP1, AC114954.1, EMB, PARP8, ENSG00000289056, PELO, ITGA1, ENSG00000279638, ARL15, ENSG00000288957, MTREX, DHX29, AC008914.1, IL6ST, IL6ST-DT, SETD9, AC008937.1, GPBP1, ENSG00000289152, RAB3C,
PDE4D, DEPDC1B, ENSG00000287434, ENSG00000279985, KIF2A, ENSG00000288643, SREK1IP1, CWC27, ENSG00000248288, CENPH, ENSG00000280187, KGD4, BDP1, ARHGEF28, ENSG00000288883, FAM169A, ENSG00000271714, RPL27AP5, ANKRD31, POC5, IQGAP2, AGGF1, ENSG00000285000, ZBED3, ZBED3-AS1,
PDE8B, WDR41, LHFPL2, ARSB, LOC124901013, FAM151B, FAM151B-DT, ENSG00000205464, ENSG00000249664, LUCAT1, AC008906.2, LNPEP, RGMB, RGMB-AS1, ENSG00000289912, APC, SRP19, YTHDC2, TMED7, TMED7-TICAM2, COMMD10, ENSG00000271918, SEMA6A, SEMA6A-AS1, DMXL1,
ENSG00000249494, HSD17B4, SRFBP1, LINC02201, SNX24, FNIP1, ENSG00000273217, ENSG00000279584, LINC02863, GDF9, UQCRQ, LEAP2, SKP1, AC005355.1, JADE2, SAR1B, CAMLG, DDX46, TGFBI, NME5, KDM3B, REEP2, CTNNA1, RNU5B-4P, CXXC5,
CXXC5-AS1, AC008667.1, PURA, LOC124900193, PFDN1, ANKHD1, ANKHD1-EIF4EBP3, HARS2, HARS1, ZMAT2, VTRNA1-3, ENSG00000288892, TAF7, ENSG00000288095, FCHSD1, RNF14, FGF1, NR3C1, PRELID2, PCYOX1L, ENSG00000253618, ENSG00000253865, CSNK1A1, HMGXB3, TIGD6,
ENSG00000241907, RPS14, GM2A, ATOX1, MFAP3, FAM114A2, GALNT10, CNOT8, RNA5SP199, ENSG00000270560, HAVCR2, MED7, CLINT1, UBLCP1, ENSG00000288764, TTC1, MAT2B, LOC102546299, PANK3, LOC100128059, STK10, LOC105377730, RPL26L1, RPL26L1-AS1, CREBRF,
LINC01411, CLTB, MXD3, PRR7, ENSG00000246334, DOK3, RMND5B, CANX, HMGB3P22, MGAT4B, SQSTM1, MGAT1, AC008443.9, ENSG00000233937, DUSP22, ENSG00000287265, AL357054.4, SERPINB9, TUBB2A, PSMG4, TGILR, ENSG00000260239, CDYL-AS1, NRN1, F13A1,
LY86, AL139095.5, ENSG00000238221, EEF1E1, LOC105374910, ENSG00000265818, TFAP2A, GCNT2P1, TMEM14C, SMIM13, GFOD1, CD83, ENSG00000289863, NUP153, ENSG00000272269, DCDC2, ALDH5A1, LOC105374981, CARMIL1, SLC17A1, H2AC4, ENSG00000234816, H2BC3, H3C3, H2AC6,
ENSG00000216331, H2AC7, H2BC7, ENSG00000282988, H1-3, H4C12, H3C11, H4C13, H3C12, H2BC17, H2AC17, ZSCAN16, ZSCAN9, LINC00533, HLA-V, DDX39BP2, ENSG00000288805, IER3, SFTA2, ENSG00000233529, DDX39B, DDX39B-AS1, SNORD84, TNF, MSH5,
MSH5-SAPCD1, HSPA1B, ENSG00000289829, SNORD52, C2, ENSG00000244255, CFB, RNY4P10, B3GALT4, PFDN6, WDR46, MIR6834, DAXX, PHF1, SYNGAP1, SMIM29, SMIM29-AS1, SNRPC, BLTP3A, SRPK1, SRSF3, PPIL1, CCDC167, KIF6, LINC01276,
PGC, ENSG00000124593, FRS3, PRICKLE4, TOMM6, MRPS10, BICRAL, PEX39, KLHDC3, MEA1, MAD2L1BP, GTPBP2, DRC5, CRISP3, LOC100505985, IL17F, ENSG00000218363, ENSG00000289276, ELOVL5, GCLC, LINC01564, AL135905.1, LOC128125822, COL19A1, DDX43,
OOEP, CDC50A, PHIP, AL356776.2, ENSG00000279022, LINC02542, DOP1A, CEP162, NT5E, SNX14, ZNF292, LOC124901355, LYRM2, MAP3K7, EPHA7, UFL1, ENSG00000233797, MMS22L, MIR2113HG, PNISR, ENSG00000228506, ENSG00000284999, BEND3, CD164, AL359711.2,
SMPD2, PPIL6, ENSG00000286691, WASF1, CDC40, LOC105377940, CDK19, DSE, TSPYL4, NUS1, ENSG00000289372, PLN, PKIB, HDDC2, ECHDC1, CCN2, VNN1, SLC2A12, AHI1, AHI1-DT, PDE7B, ENSG00000226004, ENSG00000229922, CCDC28A, CCDC28A-AS1,
AIG1, LTV1, RAB32, STXBP5-AS1, ENSG00000219487, TAB2, ZC3H12D, ESR1, SYNE1-AS1, CNKSR3, LOC101928868, ENSG00000288520, SCAF8, TFB1M, LOC115308161, AL627422.2, LPAL2, QKI, ENSG00000270419, AL121935.2, WDR27, C6orf120, ENSG00000285733, LOC102724511, LOC105378153,
PSMB1, ENSG00000224079, MAD1L1, NUDT1, MRM2, ENSG00000286192, EIF3B, CARD11, AC092428.1, RADIL, RNF216P1, RBAK, RBAK-RBAKDN, FBXL18, FSCN1, AIMP2, PMS2, RAC1, LOC107986763, TMEM106B, VWDE, LOC105375170, LINC02889, SNX13, ENSG00000279048,
MACC1, GIRGL, ITGB8, TOMM7, ENSG00000286703, HYCC1, ENSG00000289109, CCDC126, OSBPL3, CYCS, MIR148A, AC010719.1, CBX3, HNRNPA2B1, ENSG00000253552, HIBADH, TAX1BP1, TAX1BP1-AS1, CREB5, ENSG00000227014, MTURN, GARS1, ENSG00000196295, AVL9, DPY19L1,
HERPUD2, HERPUD2-AS1, LOC124901616, ELMO1, GPR141BP, ENSG00000188185, CDK13, ENSG00000259826, LINC01449, MRPS24, MYL7, YKT6, NPC1L1, CCM2, ENSG00000290107, LINC03209, TNS3, AC020743.2, IKZF1, FIGNL1, DDC, SEC61G, SEC61G-DT, NIPSNAP2, CCT6A,
PSPH, SUMF2, SAPCD2P4, ENSG00000227910, ENSG00000287588, ZNF138, ENSG00000282381, CCT6P1, LINC03006, CCT6A2P, LOC100996437, RABGEF1, AC027644.3, ENSG00000232546, TMEM248, TYW1, POM121, AC211476.2, NSUN5, BCL7B, TBL2, ENSG00000225969, ABHD11, LIMK1, ENSG00000242073,
POM121C, HIP1, TMEM120A, ENSG00000289059, APTR, PHTF2, TMEM60, GNAI1, CD36, DDX43P3, PCLO, SRI, CDK14, AC002456.1, FZD1, GATAD1, TMBIM7P, PEX1, RBM48, FAM133B, AC000065.2, CASD1, SGCE, PEG10, PPP1R9A,
ENSG00000231170, BRI3, CYP3A43, TAF6, CNPY4, TRAPPC14, STAG3, GPC2, TSC22D4, ENSG00000184414, ENSG00000289886, POP7, UFSP1, FIS1, SH2B2, FAM185A, AC105052.5, ENSG00000236848, ENSG00000289956, ENSG00000235354, EFCAB10, SYPL1, ENSG00000290116, COG5, IFRD1,
LOC128031837, ENSG00000288640, SAMTOR, FOXP2, CAV2-DT, CAV1, ING3, RNF148, WASL, WASL-DT, POT1, ENSG00000224897, CALU, ENSG00000241102, LOC105375501, ENSG00000290319, CEP41, CHCHD3, RNU6-92P, EXOC4, AKR1B1, AKR1B15, AGBL3, CREB3L2, ATP6V0A4,
KIAA1549, ZC3HAV1, AC083880.1, BRAF, TRBV27, EPHB6, EPHA1-AS1, TCAF1, NOBOX, TPK1, ZNF786, ZNF282, LOC155060, ACTR3C, ZNF775, GIMAP8, ABCB8, NUB1, XRCC2, HTR5A, INSIG1, INSIG1-DT, LOC389602, RNF32, RNF32-DT,
ESYT2, MCPH1, MCPH1-DT, GS1-24F4.2, XKR5, FAM86B3P, ENSG00000291048, MFHAS1, ERI1, PPP1R3B, ENSG00000248538, TNKS, MTMR9, AF131216.4, CTSB, FGF20, ENSG00000289145, MTUS1, MTUS1-DT, ENSG00000254054, ASAH1, ENSG00000245281, CSGALNACT1, DMTN, ENSG00000285881,
POLR3D, MIR320A, CCAR2, BIN3, RHOBTB2-AS1, TNFRSF10B, TNFRSF10B-AS1, CHILL1, ENSG00000289461, NEFM, AF106564.1, TRIM35, EPHX2, SCARA3, CCDC25, ENSG00000253290, LOC105379342, ENSG00000253615, EXTL3, EXTL3-AS1, INTS9, HMBOX1, DUSP4, LOC107986935, SARAF,
AC044849.1, EIF4EBP1, STAR, DDHD2, AC084024.4, AC067817.1, ADAM9, TM2D2, GOLGA7, KAT6A, POLB, ENSG00000253195, SPIDR, ENSG00000290028, MCM4, LOC101929268, CLXN, MRPL15, TGS1, TMEM68, AC022182.1, ARMC1, AC084082.1, CSPP1, COPS5,
EYA1, RDH10, RPL7, STAU2, PKIA, LOC124902076, MRPS28, SNX16, LINC02235, RBIS, CA13, ENSG00000258256, CA1, CA3, LOC107986954, WWP1, CPNE3, RMDN1, RIPK2, PARAIL, NBN, FLJ46284, ENSG00000253577, AC084346.1, GEM,
ESRP1, DPY19L4, INTS8, NDUFAF6, CCNE2, MIR3150BHG, MIR3150A, MIR3150B, MTERF3, PTDSS1, AP003467.1, PABPC1, SLEAR, ENSG00000253395, ZNF706, AP001208.1, RRM2B, ENSG00000246263, UBR5, ENSG00000289653, SLC25A32, DCAF13, EIF3E, PKHD1L1, SYBU,
LINC01609, CSMD3, AC055788.1, TRPS1, ENPP2, MTBP, MRPL13, AC037486.1, ATAD2, KLHL38, ENSG00000253227, NDUFB9, TATDN1, LINC00964, LOC105375743, MIR1205, ENSG00000253720, MIR5194, NDRG1, ENSG00000278454, AC083843.2, ENSG00000289405, ENSG00000280326, DENND3-AS1, GPR20,
ASTILCS, TSNARE1, AC134682.1, LY6K, MINCR, ZNF696, ENSG00000272172, MAFA, MROH6, GFUS, ADCK5, PPP1R16A, ZNF250, ZNF16, RFX3, ENSG00000232104, ENSG00000288963, RCL1, JAK2, RANBP6, ENSG00000214121, LOC100130801, ZDHHC21, TTC39B, SNAPC3,
RPS6, ACER2, AL391834.3, LOC124900282, CDKN2B, AL451137.2, CAAP1, TOPORS, ENSG00000288684, SMU1, NFX1, UBAP2, RN7SKP114, ENSG00000288949, RNA5SP282, MYORG, RPP25L, SIGMAR1, FANCG, PIGO, PIGO-AS1, ATOSB, ENSG00000287287, ENSG00000288586, LOC101926948,
CCDC107, RMRP, GBA2, RGP1, HINT2, GNE, AL513165.1, FBXO10, EXOSC3, ENSG00000285130, ENSG00000289159, CEMIP2, ZFAND5, ENSG00000288865, TMC1, NMRK1, OSTF1, UBQLN1, UBQLN1-AS1, SLC28A3-AS1, NAA35, ISCA1, MIR3153, SYK, ENSG00000229694,
AL158071.4, AUH, NFIL3, FAM120AOS, ENSG00000289031, AL354861.3, ERCC6L2-AS1, ERCC6L2, ZNF782, TDRD7, AL512590.3, TSTD2, NCBP1, XPA, ANKS6, ENSG00000277465, STX17, ENSG00000255145, MSANTD3, RNF20, PGAP4, ENSG00000279609, PALM2AKAP2, ENSG00000259953, PTBP3,
INIP, ZFP37, SLC31A2, POLE3, C9orf43, ENSG00000230284, PHF19, TRAF1, RAB14, AL513122.2, RBM18, MRRF, AL359636.1, AL359636.2, PDCL, ZBTB6, RABGAP1, ENSG00000286718, PSMB7, RABEPK, HSPA5, HSPA5-DT, AL356309.1, AL161731.1, ZBTB43,
ZBTB34, SLC2A8, TTC16, PTRH1, CDK9, MIR3960, MIR2861, ST6GALNAC6, ST6GALNAC6-1, DPM2, EEIG1, ENSG00000234771, MIGA2, LOC124900275, EXOSC2, ABL1, LOC128092248, NUP214, ENSG00000289000, RAPGEF1, AL160271.2, GTF3C4, DDX31, GTF3C5, LOC105376306,
RALGDS, SARDH, BRD3, LOC124902301, TMEM250, QSOX2, PHPT1, ENSG00000288873, EDF1, TMEM203, NDOR1, RNF229, NELFB, TOR4A, EHMT1, ARRDC1-AS1, MT-TI, MT-TQ, MT-TM, MT-CO1, MT-TW, MT-TA, MT-TN, MT-TC, MT-TY,
MT-CO3, MT-ND5, MT-TH, MT-TS2, MT-TL2, MT-ND6, MT-CYB, MT-TE, MT-TT, MT-TP, ENSG00000169093, CD99P1, MIR6089, LINC03112, PNPLA4, ENSG00000285679, TBL1X, MID1, LOC105373133, PIGA, RBBP7, EIF1AX, RPS6KA3, SAT1, SAT1-DT,
LOC127933115, EIF2S3, TAB3, MAGEB16, RPGR, ENSG00000238123, ENSG00000289068, MED14, ENSG00000234636, USP9X, GPR34, RP2, NDUFB11, RBM10, CDK16, ARAF, ENSG00000289890, SYN1, PQBP1, TIMM17B, SLC35A2, PIM2, ENSG00000279155, RNU6-722P, TFE3,
MAGIX, PLP2, USP27X-DT, USP27X, CLCN5, NBDY, SPIN4, ARHGEF9, LOC128031833, LAS1L, MSN, YIPF6, ENSG00000289038, NALF2, IGBP1, KIF4A, PDZD11, DLG3, DLG3-AS1, GJB1, TAF1, OGT, CXCR3, PIN4, XIST,
RN7SL648P, ENSG00000273974, ENSG00000275254, ENSG00000275625, UPRT, ABCB7, MAGT1, ATP7A, ENSG00000248503, APOOL, TSPAN6, CSTF2, GLA, HNRNPH2, TCEAL8, MORF4L2, ENSG00000231154, MORC4, RBM41, ENSG00000289923, TSC22D3, ALG13, ENSG00000241743, IL13RA2, SLC6A14,
NKRF, ENSG00000289864, SEPTIN6, ENSG00000279601, NKAP, ZBTB33, TMEM255A, LAMP2, MCTS1, GLUD2, THOC2, XPNPEP2, ELF4, SLC25A14, ENOX2, FIRRE, FRMD7, RTL8C, SMIM10L2B, ZNF449, ZNF75D, SAGE1, CT45A10, RBMX, FGF13,
ATP11C, NSDHL, CETN2, ARHGAP4, TMEM187, GDI1, SLC10A3, G6PD, CMC4, BRCC3, MTCP1, VBP1, TXLNGY, BCORP1, KDM5D, KDM5D-DT

Transcription factor: SRF (serum response factor)
